# NCOA3 (nuclear receptor coactivator 3)

Organism: Homo sapiens
Source: ChEA3, GTEx co-expression library
Content: the 300 genes whose expression follows the factor's most closely across GTEx samples

Co-expressed genes (300):
RIC1, TTF2, LNPEP, ALG10B, UBL7-DT, ARHGAP17, NPAT, UBR5, MRE11, NUP153, NFKB1, MOB1A, VRK2, TNFAIP8, PAX5, IKZF3, SCAF11, POU2AF1, LY75, CD40, IRF4, TNFRSF13B, ADPRH, TMEM131L, ALG10,
MASTL, ELF1, SLAMF7, ZCCHC7, MIS18BP1, WDFY4, BTLA, CLECL1, OAS2, CLEC17A, P2RY10, TEC, ANAPC1, ZNF26, ZBTB1, CD80, CD70, CLEC2D, HLA-DQA1, LINC00996, SLAMF1, LINC01058, STAP1, BORA, TGS1,
ITGA4, NUP205, ZNF805, ANKRD33B, LSM8, MALT1, ATAD5, TNFRSF13C, ZC3H7A, PLCG2, IFIH1, RB1, PLEKHG7, WDFY1, SP100, CD48, TENT2, FCRLA, MTDH, ENTPD1, IKZF2, GPR15, IRF5, TOPBP1, MCOLN2,
EBI3, TLR10, EDEM1, RAB3GAP2, MCM5, SPN, CD58, IL21R, TLR7, BFSP2, MIR155HG, RBM27, ENTPD1-AS1, GNL3L, LIMD1, CD79A, CDKAL1, PRPF40A, SOCS4, CD226, TNFRSF8, SRSF10, SLX4IP, TRIM56, SMG1P1,
LINC01215, RECQL, ZNF264, TRAF1, NIN, TNF, ZNF850, NOC3L, MCM2, ZNF852, EED, RFX3-DT, RUMY4, CEPT1, LPXN, MCPH1, ZBTB24, SMNDC1, ZC3H12D, GLYATL1B, TNFRSF17, PI4K2B, DCLRE1C, GCSAM, MBNL1,
WASHC4, MIR3142HG, STAT1, ERAP1, SERBP1, SPTY2D1, SEC24A, ZNF383, NUP37, FCER2, BLNK, MAP4K1, LTA, ZNF724, LGALS14, NCAPD2, HLA-DRA, PATL1, POLA1, HLA-DOA, MCM3, CDV3, XXYLT1-AS2, RAD18, FCRL5,
RBM15, SUZ12, MS4A1, ZNF224, XRN1, BRCA2, MITD1, ALG11, TNFSF9, SLC16A1-AS1, FAM111B, PIK3CD-AS2, RUMY2, CDYL, DIS3, LINC01307, TMSB4X, GABPB1, ZNF619, SMG1P3, TNPO3, ZNF878, BLOC1S5, IRF8, PIF1,
TRIM22, WNT10A, WAPL, TMPO, USP18, PRDM15, PGBD4, POLH, ZNF699, TMA16, DDX18, SCIMP, BTK, KRR1, ZC3H12C, SNAP23, LINC01684, SLC30A6, TNIP1, TCL1A, ZGRF1, ZNF84, MBD2, PHC3, PMAIP1,
QTRT2, SYNGR2, CTDSPL2, WDR76, DEK, ZNF845, IL9R, CWC22, TIFA, G3BP1, IFNG-AS1, SPIB, HIVEP1, IL23R, ZNF813, M6PR, GTF3C3, RNGTT, ZNF654, MKI67, DRAM2, DDX46, TNFSF11, ZNF791, CIITA,
RFC3, B3GNT2, REL, CD27, TMEM9, CDK12, SMG1P5, CBFB, LRRK1, XRCC5, TRIM38, ZCCHC4, LINC01694, LRRC69, SWAP70, NFKBIE, BCL2L12, SLAMF6, RFTN1, HMGB2, CCR7, SLC60A2, SCARNA9, CCR6, SMCR8,
WDR36, MIR5195, AICDA, ZNF667-AS1, FAM30A, OAS3, SP140, PLEKHF2, BIRC3, NT5C3A, AP3M1, STK4, CDC23, NIPBL, DLGAP4-AS1, MR1, FBXO5, FANCB, ZNF267, TAF4B, HLA-DQB1, E2F7, MTHFD2, IRAG2, ZNF318,
DOCK2, TCF19, NEMP1, MLF2, TP53, ZNF765, POLQ, HMGN4, SASS6, MTMR8, NOL11, SNX25, RPA1, AP4E1, LINC01480, RUMY1, GPR174, NOL8, NUSAP1, NDC1, HAUS1, OXSR1, IFI16, ZNF292, C5orf34
